# Golgi to secretory granule transport

Organism: Macaca mulatta
Source: Gene Ontology annotations
Aspect: biological process
Evidence codes: IBA biological aspect of ancestor; IEA electronic annotation

The directed movement of proteins from the Golgi to a secretory granule. The secretory granule is a membrane-bounded particle, usually protein, formed in the granular endoplasmic reticulum and the Golgi complex.

Genes annotated directly (2):
- BICDL2 (BICD family like cargo adaptor 2): involved in, IBA
- F6UKE7: involved in, IBA; IEA

Identifier: GO:0055107
Parent terms: is a intracellular transport
